Organism: Homo sapiens
Source: DoRothEA, low-confidence levels D and E
Confidence scale: A (highest, curated) to E (lowest, predicted from motifs or co-expression)

Confidence E, positive mode of regulation (203):
AIRIM ALKBH1 ALKBH4 ARMC7 ASTE1 ATXN7L3B BBS10 BCDIN3D BLOC1S3 BOLA1 BRD8 BRF2 C2orf42 C3orf38 CBX2 CCDC121 CCDC127 CENPBD1P CHAMP1 CHTF8 COG2 COG8 CRNKL1 CSTF1 CYB561D1
DBR1 DCLRE1A DFFA EIF4E2 ERCC4 EXD2 EYA3 FAM217B FANCF FASTKD3 FBXO45 FDXACB1 FTSJ3 GATD1 GEMIN6 GIN1 GNPDA1 GPN2 GTF2E1 HARBI1 HIF1AN HIRIP3 HOMEZ HYLS1 IFT70B
INIP JRK KAT14 KBTBD6 KBTBD7 KCTD21 KLHL12 LCMT2 LYSMD1 MBLAC2 MED18 MED20 METTL13 METTL18 MFAP1 MKKS MOCS3 MRFAP1L1 MRM2 MRPL35 MSL2 MTERF1 MTERF3 MTNAP1 MTO1
NAIF1 NCOA5 NKAPD1 NME6 OBI1 PALB2 PANK2 PARS2 PATZ1 PCGF1 PDRG1 PEX12 PGBD2 PGBD4 PHAF1 PIGM PIP4K2B PPP1R3D PYGO2 RBBP5 REXO4 RIOK2 RNF20 RPP14 RPP38
RTL10 SENP8 SH3BP5L SIRT4 SLC4A1AP SLC7A6OS SMCR8 SMG8 SUGT1 TACO1 TBCCD1 TCEANC2 THAP1 THNSL1 TIGD6 TIMM21 TIMM22 TIRAP TMEM186 TMEM203 TMEM216 TMEM60 TRIM32 TRIM68 TRMT5
TTC5 TTC9C TTI2 TUBD1 UNC119B VPS33A VPS72 WDCP WDR53 WDR5B YAE1 ZBED8L ZBTB3 ZBTB39 ZBTB49 ZC3H10 ZC3HC1 ZCCHC3 ZFP3 ZFP64 ZFP82 ZKSCAN4 ZKSCAN5 ZNF132 ZNF14
ZNF174 ZNF175 ZNF180 ZNF200 ZNF202 ZNF212 ZNF225 ZNF232 ZNF253 ZNF28 ZNF285 ZNF319 ZNF329 ZNF398 ZNF41 ZNF416 ZNF420 ZNF45 ZNF485 ZNF526 ZNF547 ZNF557 ZNF561 ZNF570 ZNF574
ZNF607 ZNF613 ZNF619 ZNF623 ZNF646 ZNF689 ZNF691 ZNF696 ZNF701 ZNF74 ZNF766 ZNF780A ZNF786 ZNF79 ZNF792 ZNF816 ZNF830 ZNF835 ZNF845 ZNF879 ZNHIT3 ZSCAN2 ZSCAN20 ZSCAN21 ZSCAN22
ZSCAN29 ZSWIM1 ZSWIM3

Transcription factor: ZNF2 (zinc finger protein 2)
